Organism: Mus musculus
Source: miEAA, GO Annotations indirect mature

microRNAs (22):
- mmu-miR-466e-3p
- mmu-miR-1192
- mmu-miR-24-3p
- mmu-miR-139-5p
- mmu-miR-5133
- mmu-miR-546
- mmu-miR-3106-5p
- mmu-miR-297b-3p
- mmu-miR-743b-5p
- mmu-miR-466l-3p
- mmu-miR-466a-3p
- mmu-miR-122-5p
- mmu-miR-466o-3p
- mmu-miR-466d-3p
- mmu-miR-467g
- mmu-miR-3961
- mmu-miR-3475-3p
- mmu-miR-5114
- mmu-miR-5135
- mmu-miR-3089-5p
- mmu-miR-495-3p
- mmu-miR-466m-3p

microRNA set: meiotic sister chromatid cohesion, centromeric (GO:0051754)
